ICMT
Homo sapiens, miEAA, miRTarBase mature

microRNAs (64):
- hsa-miR-106a-5p
- hsa-miR-106b-5p
- hsa-miR-1224-3p
- hsa-miR-124-3p
- hsa-miR-1260a
- hsa-miR-1260b
- hsa-miR-1292-3p
- hsa-miR-130b-3p
- hsa-miR-17-5p
- hsa-miR-20a-5p
- hsa-miR-20b-5p
- hsa-miR-210-3p
- hsa-miR-218-5p
- hsa-miR-219b-5p
- hsa-miR-26b-5p
- hsa-miR-302a-3p
- hsa-miR-302b-3p
- hsa-miR-302c-3p
- hsa-miR-302d-3p
- hsa-miR-302e
- hsa-miR-3120-5p
- hsa-miR-3145-5p
- hsa-miR-3179
- hsa-miR-331-3p
- hsa-miR-3650
- hsa-miR-3714
- hsa-miR-372-3p
- hsa-miR-373-3p
- hsa-miR-3910
- hsa-miR-4433a-5p
- hsa-miR-4433b-5p
- hsa-miR-4436b-3p
- hsa-miR-4438
- hsa-miR-4475
- hsa-miR-4797-5p
- hsa-miR-5009-3p
- hsa-miR-501-5p
- hsa-miR-506-3p
- hsa-miR-508-5p
- hsa-miR-519a-3p
- hsa-miR-519b-3p
- hsa-miR-519c-3p
- hsa-miR-519d-3p
- hsa-miR-520a-3p
- hsa-miR-520b-3p
- hsa-miR-520c-3p
- hsa-miR-520d-3p
- hsa-miR-520e-3p
- hsa-miR-526b-3p
- hsa-miR-6499-3p
- hsa-miR-6504-3p
- hsa-miR-6807-5p
- hsa-miR-6808-5p
- hsa-miR-6834-3p
- hsa-miR-6850-3p
- hsa-miR-6864-5p
- hsa-miR-6888-3p
- hsa-miR-6893-5p
- hsa-miR-7151-3p
- hsa-miR-7515
- hsa-miR-7845-5p
- hsa-miR-873-5p
- hsa-miR-93-5p
- hsa-miR-940
